negative regulation of protein dephosphorylation (GO:0035308)
Caenorhabditis elegans, WormEnrichr library GO Biological Process AutoRIF Predicted zscore

Set type: genes predicted for the term from their co-expression with genes already linked to it

Genes (200):
dab-1 ekl-7 T11G6.5 rcor-1 zyg-11 pos-1 rme-2 trcs-1 ooc-3 C01G8.1 F02E8.4 F23D12.2 C27D9.1 C06A1.4 fsn-1 F31F6.3 klp-16 nemp-1 inx-22 osta-3 puf-6 ZK616.5 egg-6 kin-4 gld-3
glp-1 wdr-5.3 cyb-2.2 snpc-1.2 tmem-39 wdr-20 lat-1 abi-1 mre-11 set-9 pph-4.2 npp-9 ptr-2 meg-2 kca-1 perm-1 gyg-2 zipt-7.1 ima-2 sip-1 klp-15 tdc-1 num-1 C04B4.2 fem-3
F43D2.2 tdpt-1 F31F6.2 acs-13 W03C9.2 plk-1 xnd-1 ifet-1 egg-3 gpd-1 K09E3.7 sup-17 R74.8 F57A10.4 let-99 meg-4 maph-1.2 R04D3.3 F19B10.5 meg-1 cbd-1 mrp-4 zhp-4 cye-1 puf-3
htp-1 klp-7 cpna-3 lotr-1 K12D12.5 hmg-20 unc-71 cgh-1 puf-7 F56C9.3 hmg-12 ent-5 samp-1 ima-1 memi-2 C50E3.5 ari-1.4 srdf-3 gldi-5 cey-3 mex-6 W05F2.3 zif-1 F55A11.7 chin-1
F56C9.10 wago-1 icp-1 rga-3 K06B9.2 mina-1 cpg-1 tpxl-1 deps-1 pup-2 F56C9.6 cec-10 C50E3.11 mex-1 usip-1 puf-10 nos-1 gld-1 klp-18 hpo-40 nse-1 cpg-2 marc-3 pgap-1 gla-3
ing-3 orc-1 zwl-1 F41G3.6 spn-4 cdc-25.1 memi-1 chs-1 gras-1 tbp-1 neg-1 hcp-3 egg-2 mip-2 F26G1.1 D1044.6 hxk-1 daf-18 picc-1 gln-5 par-3 F31F6.1 C08F8.3 skr-17 mig-5
apx-1 rnp-8 T13F2.6 mex-5 wago-4 cpb-3 T24D1.3 set-14 B0432.8 C01F1.6 W06B4.1 F55A12.5 rskn-1 tcab-1 egg-1 trcs-2 gex-5 hop-1 T01C3.3 oops-1 T22D1.5 ced-3 oma-2 memi-3 era-1
puf-5 gls-1 Y54F10AM.11 Y57A10A.31 rde-3 sun-1 pie-1 cpar-1 hrde-1 C49F5.6 cdc-48.1 gfat-2 pisy-1 cyb-2.1 cey-2 puf-11 C50B6.3 gpd-4 C27C12.3 maph-1.3 sqv-5 mip-1 wee-1.3 tric-1B.2 dgtr-1
